Disease: Galloway-Mowat syndrome 3
Species: Mus musculus
Database: Alliance of Genome Resources disease annotations
Description: A Galloway-Mowat syndrome that has material basis in homozygous or compound heterozygous mutation in the OSGEP gene on chromosome 14q11.
Identifier: DOID:0080245
Synonyms: GAMOS3; OSGEP-RELATED CONDITION
Parent terms: is a autosomal recessive disease; is a Galloway-Mowat syndrome
Evidence codes: IEA electronic annotation

Associated genes (1):
- Osgep (O-sialoglycoprotein endopeptidase): implicated via orthology, IEA based on OSGEP (Hsa), Tcs3 (Dme)
